# skeletal muscle myoblast

Organism: Danio rerio
Source: Alliance of Genome Resources curated wild-type expression
Aspect: zebrafish anatomy

A myoblast that differentiates into skeletal muscle fibers.

Genes expressed here (2):
- myod1 (myogenic differentiation 1): (Larval:Day 6, RNA in situ) PMID:40152384; (Larval:Protruding-mouth, RNA in situ) PMID:40152384
- fxr1 (FMR1 autosomal homolog 1): (Pharyngula:Prim-5, immunohistochemistry) PMID:15326209; (Larval:Protruding-mouth, immunohistochemistry) PMID:15326209

Further genes annotated to more specific terms (17):
acta1b, asb11, cdkn1ca, ctnnb1, hsp90aa1.1, jam2a, jam3b, kirrel2, mef2d, meox1, myf5, myhz1.1, myog, plekho1b, pou3f3a, rbfox1l, rbfox2

Identifier: ZFA:0009236
Synonyms: skeletal muscle myoblasts
Parent terms: is a myoblast
Child terms with annotated genes: skeletal muscle satellite cell (4); slow muscle myoblast (1); fast muscle myoblast (14)
